chronic conjunctivitis
Danio rerio, Alliance of Genome Resources disease annotations

Long term inflammation of the conjunctiva, caused by a variety of agents.

Identifier: DOID:2475
Parent terms: is a conjunctivitis
Child terms with annotated genes: allergic conjunctivitis (17)
Evidence codes: IEA electronic annotation

Associated genes (1):
- fas (Fas cell surface death receptor): marker via orthology, IEA based on FAS (Hsa)

Further genes annotated to more specific terms (17):
ccl35.2 icam3 il4r.1 il13 tnca il10 tlr9 ifng1 tlr4ba ccl38.6 il1fma muc2.1 irf1b lck ccl38.1 ccl35.1 tncb
